Gene set: Pancreas-endothelial Cell
Species: Homo sapiens
Database: Enrichr library Tabula Sapiens
Set type: marker genes of a cell type
Resource: https://tabula-sapiens-portal.ds.czbiohub.org/

Genes (100):
A2M B2M CD36 CD59 CD74 EEF1A1 EIF1 ENG EPAS1 FABP5 FTH1 FTL GIMAP7 GNG11 GSN H3-3B HLA-A HLA-B HLA-C HLA-E HMGB1 ID1 ID3 IFI27 IFITM2
IFITM3 IGFBP4 IGFBP7 ITM2B KLF2 MT-ATP6 MT-CO1 MT-CO2 MT-CO3 MT-CYB MT-ND1 MT-ND2 MT-ND3 MT-ND4 MT2A PECAM1 PLVAP PTMA RPL11 RPL12 RPL13A RPL15 RPL18 RPL18A RPL19
RPL21 RPL26 RPL28 RPL29 RPL3 RPL30 RPL32 RPL34 RPL35A RPL36 RPL37 RPL37A RPL39 RPL41 RPL6 RPL7A RPL8 RPL9 RPLP1 RPLP2 RPS14 RPS15 RPS15A RPS16 RPS18
RPS19 RPS2 RPS23 RPS24 RPS27 RPS27A RPS28 RPS29 RPS3 RPS3A RPS6 RPS7 RPS8 RPS9 SOX18 SPARCL1 SRP14 TGFBR2 TIMP3 TMSB10 TMSB4X TPT1 TXNIP VIM VWF
